Kinase: PDGFRA (platelet derived growth factor receptor alpha)
Organism: Homo sapiens
Source: KEA3, mentha library
Content: binding partners from mentha

Interacting proteins (54):
ITGB3, PTPN11, STAT3, TFRC, SNX6, CBL, CLU, CRK, SRPK1, H3-3B, PPIL2, WDR74, CRKL, NRDC, TNK1, NHERF1, RAB11FIP1, CAV1, PACSIN3, EGFR, CAV3, DNM2, GRB2, PDGFB, PIK3R1,
FBXO25, TGFBR2, FARP1, PKM, PDGFC, KASH5, SMURF1, SNX4, PHLDB2, FLOT1, NTRK1, PDGFRB, RASA1, PDGFA, PTEN, MYO1C, THOC5, STAT1, DSG2, SCFD1, MAK16, PRKRIP1, PLPP6, KIT, SNX2,
PLCG1, PIK3CA, ULBP2, PDGFRA
